Organism: Caenorhabditis elegans
Source: WormEnrichr library GO Biological Process GeneRIF Predicted zscore
Set type: genes predicted for the term from their co-expression with genes already linked to it

Genes (200):
puf-9, cki-1, C16B8.4, W06H8.6, ham-2, C05A9.2, lrch-1, ftt-2, cec-1, hmg-1.1, nra-3, egl-30, K01A2.4, mig-10, F59C12.3, C06A6.2, afd-1, sup-37, sox-2, lron-11, arx-6, somi-1, C08F1.11, ttbk-7, F14B4.1,
epc-1, tsp-17, sucl-1, K04B12.2, T02E9.5, R02D5.1, apb-1, F33G12.6, flh-2, plr-1, ceh-16, kal-1, pros-1, mnp-1, mps-2, igcm-3, B0286.1, F57G12.1, syd-9, sym-2, F28B4.4, fkb-7, dct-1, chd-7, ddr-2,
pxd-1, jmjd-3.1, F57A8.1, cey-1, ceh-27, casc-3, C05D9.7, cpg-24, mec-8, syg-2, C05E11.3, F58H1.5, sup-12, M03D4.4, C40A11.6, C40A11.3, tlp-1, F52G3.1, efn-2, ptrn-1, elt-3, din-1, C17H11.6, hrpa-2, C44H9.7,
unc-97, goa-1, hmg-11, pha-4, vab-3, lin-40, F59B2.8, mig-13, lit-1, epn-1, sdn-1, nlr-1, ceh-20, osg-1, W04A8.4, elt-6, faxc-1, unc-6, apl-1, zig-10, iff-2, ceh-37, rabr-1, tcl-2, bed-2,
let-60, efhd-1, irx-1, frm-2, ttyh-1, sax-3, F09C8.2, C33D9.6, Y49A10A.2, flcn-1, dlg-1, magu-2, eya-1, exc-4, pab-2, mig-15, asd-2, F11D5.1, miz-1, lin-66, R148.5, pat-9, unc-84, let-526, cwn-2,
F53B3.5, alg-1, unc-112, set-19, unc-130, T28F4.1, R03H10.2, gldi-4, vab-23, W03G11.4, mig-2, tbx-2, spig-12, F20C5.6, skr-21, ceh-6, T09B4.5, F13C5.2, let-19, bath-38, let-607, gei-4, syd-2, rho-1, ina-1,
wrt-10, ced-11, nova-1, cnt-2, ebax-1, fbxc-51, scd-1, F43G6.4, unc-115, sfrp-1, ZK512.1, atf-6, pmk-3, Y50E8A.5, arrd-25, pptr-1, grdn-1, sto-1, F33E2.5, EEED8.2, selt-1.1, prkl-1, ags-3, ldb-1, F35D2.3,
ain-1, ceh-13, pqn-53, lgl-1, ceh-86, nsy-4, daf-19, cutl-2, cst-1, dhs-29, dpy-27, unc-120, smp-1, zag-1, K09F5.6, ncam-1, dsh-1, C16H3.3, wrk-1, hpk-1, toca-1, dgn-1, ceh-32, atf-2, ugt-50

Gene set: regulation of mesodermal cell fate specification (GO:0042661)
